RP11-452G18.1
Homo sapiens, miEAA, NPInter mature

microRNAs (2):
hsa-miR-409-5p, hsa-miR-613
